# g1AR

Organism: Caenorhabditis elegans
Source: WormBase anatomy annotations

Pharyngeal gland cell.

Genes expressed here (6):
- lys-8 (LYSozyme): WBPaper00005281 | enriched, WBPaper00061340
- inx-11 (Innexin;Innexin-11): WBPaper00034741 | enriched, WBPaper00061340
- phat-5 (ShKT domain-containing protein): WBPaper00032277; WBPaper00041256 | enriched, WBPaper00061340
- sptf-3 (Specificity protein transcription factor 3): WBPaper00043906
- nlr-1 (Neurexin like receptor 1): WBPaper00037763
- rig-5 (Ig-like domain-containing protein): WBPaper00033047

Genes expressed here: WBPaper00034741 (4):
- inx-9 (Innexin)
- inx-7 (Innexin;Innexin-7)
- inx-18 (Innexin)
- unc-7 (Innexin;Innexin unc-7)

Genes expressed here: WBPaper00041256 | enriched, WBPaper00061340 (6):
B0280.7, nas-12, phat-1, phat-2, phat-6, wrt-3

Genes expressed here: WBPaper00041256 (7):
phat-3, scl-3, Y76B12C.3, srlf-30, F15D4.5, T05B4.13, phat-4

Genes expressed here: enriched, WBPaper00061340 (469):
aat-1, abts-1, abu-11, acl-3, aman-3, apl-1, arrd-4, atgp-1, B0361.3, B0507.1, bam-2, best-19, bre-1, bre-2, C04A11.1, C05B5.1, C05D10.4, C05G5.1, C06B8.7, C08G9.2, C13F10.6, C14B1.2, C14B9.2, C14H10.3, C16D9.5,
C18E9.9, C25F9.11, C31G12.4, C31H5.6, C34B4.3, C34D4.4, C35B1.5, C36B1.6, C37C3.12, C38H2.2, C41G7.15, C43F9.5, C46H11.2, C47B2.2, C47E12.2, C47E12.3, C49G7.10, C50B8.4, C50F2.7, C53A5.11, C53D6.8, cal-8, ceh-28, ceh-53, chat-1,
chts-1, clec-187, clik-2, cnep-1, cogc-3, cogc-4, cogc-6, cpi-2, cpn-4, crh-2, crld-1, crt-1, ctg-2, cutl-11, cutl-13, cyld-1, D1044.7, D2005.6, daf-37, daf-5, dct-1, dct-6, decr-1.2, del-7, dex-1,
dnj-27, dod-24, dod-6, dpy-31, drd-5, drl-1, egg-3, egl-1, elf-1, enpl-1, ergi-1, ergi-3, ero-1, erp-44.1, erp-44.2, exc-6, exc-7, F01F1.15, F02E8.4, F07C3.3, F07C4.11, F08A8.5, F08B12.4, F08D12.2, F08D12.3,
F09F9.1, F09F9.3, F11A10.6, F12F6.1, F13C5.5, F13E9.11, F13H10.6, F13H8.3, F14B4.1, F14D7.12, F14D7.8, F16B3.2, F17A9.4, F23B12.1, F23H11.7, F26A10.2, F26E4.7, F26F12.4, F26F2.8, F28F5.4, F28F5.6, F28H7.3, F31D4.8, F31E3.12, F35A5.2,
F35E8.2, F38B6.2, F38B6.3, F41G3.10, F41G3.21, F47B8.1, F47B8.2, F49E8.6, F52B11.2, F52E4.5, F52G3.5, F53B3.3, F54D1.6, F54E2.2, F54F11.1, F55B12.2, F55D12.5, F56C9.8, F56D2.3, F57B1.6, F58D5.3, F58H1.3, F59A3.13, F59A7.2, F59B10.3,
fbxa-59, fbxa-99, fbxb-81, fbxl-2, fig-1, fip-2, fkb-1, fkh-7, frm-2, frpr-19, fut-1, fut-6, gadr-3, ger-1, gldi-2, gldi-7, gly-10, gly-11, gly-13, gly-2, gly-3, gly-5, gly-7, gmeb-2, grl-11,
gsp-4, gst-26, gst-39, gst-5, gtnt-24, H14N18.4, H27A22.1, ham-1, hgap-2, hil-7, hlh-6, hpo-27, hsp-16.2, hsp-16.41, hsp-3, hsp-4, htrl-1, hum-2, hyl-1, idpb-5, ile-1, imp-2, ina-1, ire-1, itm-2,
K01C8.2, K02E10.6, K04A8.1, K04A8.2, K07A1.17, K08C7.1, K09C8.9, K09H11.6, K10C3.5, K10H10.12, kcnl-3, kin-32, kin-36, klp-11, kynu-1, latd-1, lec-6, let-522, lgc-27, lgc-53, lhfp-4, lido-17, lin-46, lmd-5, lon-2,
lron-1, lron-2, lron-9, M01A8.1, M01H9.2, M04G7.1, M05D6.9, M110.9, M163.8, M195.2, M6.11, mans-2, mdt-15, mel-11, mig-23, mig-39, mob-3, mpst-3, msrp-7, mtig-1, mtpn-1, myo-1, nac-2, ncx-3, nep-12,
nep-21, nhr-123, nhr-130, nhr-133, nhr-136, nhr-139, nhr-140, nhr-161, nhr-162, nhr-163, nhr-173, nhr-183, nhr-184, nhr-194, nhr-195, nhr-199, nhr-49, nhr-50, nhr-60, nhr-66, nhr-76, nlp-36, nmgp-1, npr-1, npr-28,
npr-41, npr-8, nrfl-1, nssp-25, nssp-90, nstp-10, nstp-4, nstp-5, oac-48, oac-49, ostb-1, ostd-1, otpl-3, pdi-1, pdi-3, pdi-6, peb-1, pgam-5, pgp-11, pha-4, pho-4, phy-4, pkg-2, plpr-1, plx-2,
pqn-13, pqn-25, pqn-71, pqn-73, pqn-8, pqn-88, pros-1, prp-6, pst-2, ptl-1, ptrg-1, ptrn-1, pugs-10, R01E6.2, R05D7.7, R05G6.3, R05G6.9, R07B7.6, R07B7.8, R07B7.9, R07E3.7, R09E10.5, R09H10.7, R10E4.9, R12A1.3,
R12E2.8, rabr-1, rabr-2, rcs-1, rha-1, rhi-1, ribo-1, rig-3, rml-1, rsef-1, sams-4, samt-1, scd-1, scl-14, sdz-16, sel-9, sem-2, shc-2, skat-1, smex-1, smex-2, snf-1, snf-7, spe-54, spig-12,
spp-7, srb-16, src-2, srf-3, srh-303, srj-21, srj-4, srlf-4, srr-4, srr-6, srx-6, srx-86, str-224, str-47, sup-37, sym-2, syx-2, T02E9.5, T03F1.12, T05A10.6, T05B4.8, T05B4.9, T06A4.1, T06C12.14, T11F8.12,
T11G6.4, T12G3.4, T15H9.5, T16G1.9, T19H12.6, T20G5.8, T22C1.11, T22C1.12, T23B3.2, T24F1.7, T25D10.4, T25D3.3, T26E4.2, T26E4.3, T27E4.1, T27E4.5, T27F7.12, tag-120, tag-123, tag-335, tag-96, tars-1, tat-2, tba-2, tbc-19,
tbc-6, trpp-12, tsn-1, tsp-13, tsp-16, tsp-3, ttm-5, twk-43, unc-116, unc-5, viln-1, W01C9.1, W02D9.2, W05B10.4, W06F12.2, W06F12.3, W06H8.2, W09C3.3, W10C4.1, Y105C5B.19, Y106G6E.8, Y110A7A.9, Y18H1A.8, Y37D8A.16, Y37F4.8,
Y38A10A.11, Y38C1AA.1, Y40H7A.3, Y40H7A.4, Y41D4A.4, Y43E12A.2, Y43F8B.19, Y45F3A.8, Y47G6A.18, Y48G9A.11, Y51H7C.10, Y55F3AM.11, Y55F3BR.2, Y57G11A.5, Y57G11B.2, Y61A9LA.7, Y62F5A.9, Y65B4A.2, Y66D12A.24, Y69H2.3, Y71F9AL.8, Y73F8A.20, Y73F8A.35, Y97E10AR.1, Y9D1A.1,
ZC15.10, zeel-1, zipt-7.2, zipt-9, ZK1010.8, ZK1053.3, ZK1055.2, ZK1055.4, ZK218.11, ZK218.3, ZK218.5, ZK512.1, ZK652.8, ZK686.3, ZK836.3, ZK858.6, ZK863.8, ZK899.2, ztf-11

Identifier: WBbt:0004530
Parent terms: is a syncytium precursor
